# Neuroblastoma ORPHA:635

Organism: Homo sapiens
Source: Enrichr library Orphanet Augmented 2021
Set type: genes associated with a disease
Resource: http://www.orphadata.org/

Genes (107):
- ADGRL3 (adhesion G protein-coupled receptor L3)
- POU3F2 (POU class 3 homeobox 2)
- WNK3 (WNK lysine deficient protein kinase 3)
- KCNQ2 (potassium voltage-gated channel subfamily Q member 2)
- GALNT13 (polypeptide N-acetylgalactosaminyltransferase 13)
- SOX11 (SRY-box transcription factor 11)
- GAP43 (growth associated protein 43)
- DCX (doublecortin)
- EFNB3 (ephrin B3)
- IGFBPL1 (insulin like growth factor binding protein like 1)
- LIN28B (lin-28 RNA binding posttranscriptional regulator B)
- FZD3 (frizzled class receptor 3)
- LMO1 (LIM domain only 1)
- CRABP1 (cellular retinoic acid binding protein 1)
- IGF2BP1 (insulin like growth factor 2 mRNA binding protein 1)
- PURG (purine rich element binding protein G)
- CELF3 (CUGBP Elav-like family member 3)
- ADCYAP1R1 (ADCYAP receptor type I)
- CLVS2 (clavesin 2)
- PGAP1 (post-GPI attachment to proteins inositol deacylase 1)
- MEX3A (mex-3 RNA binding family member A)
- TUBB2B (tubulin beta 2B class IIb)
- PHOX2A (paired like homeobox 2A)
- TOP2A (DNA topoisomerase II alpha)
- SKIDA1 (SKI/DACH domain containing 1)
- MYT1 (myelin transcription factor 1)
- CBX5 (chromobox 5)
- ZNF286A (zinc finger protein 286A)
- COL2A1 (collagen type II alpha 1 chain)
- PHOX2B (paired like homeobox 2B)
- TMSB15A (thymosin beta 15A)
- RCOR2 (REST corepressor 2)
- SLC10A4 (solute carrier family 10 member 4)
- IGDCC3 (immunoglobulin superfamily DCC subclass member 3)
- PLPPR5 (phospholipid phosphatase related 5)
- SLC18A3 (solute carrier family 18 member A3)
- PCDH8 (protocadherin 8)
- KLHL23 (kelch like family member 23)
- LINGO1 (leucine rich repeat and Ig domain containing 1)
- ALK (ALK receptor tyrosine kinase)
- CRMP1 (collapsin response mediator protein 1)
- STMN1 (stathmin 1)
- ELAVL2 (ELAV like RNA binding protein 2)
- HACE1 (HECT domain and ankyrin repeat containing E3 ubiquitin protein ligase 1)
- FAT3 (FAT atypical cadherin 3)
- CCDC177 (coiled-coil domain containing 177)
- MSI1 (musashi RNA binding protein 1)
- GDAP1L1 (ganglioside induced differentiation associated protein 1 like 1)
- HDAC2 (histone deacetylase 2)
- LRCH2 (leucine rich repeats and calponin homology domain containing 2)
- GPC2 (glypican 2)
- TET1 (tet methylcytosine dioxygenase 1)
- TRIM71 (tripartite motif containing 71)
- TMEFF1 (transmembrane protein with EGF like and two follistatin like domains 1)
- ZDHHC22 (zDHHC palmitoyltransferase 22)
- NCAN (neurocan)
- SORCS1 (sortilin related VPS10 domain containing receptor 1)
- NSD2 (nuclear receptor binding SET domain protein 2)
- SULT4A1 (sulfotransferase family 4A member 1)
- ERC2 (ELKS/RAB6-interacting/CAST family member 2)
- UNC5D (unc-5 netrin receptor D)
- IL17RD (interleukin 17 receptor D)
- CACNG7 (calcium voltage-gated channel auxiliary subunit gamma 7)
- JPH3 (junctophilin 3)
- RND2 (Rho family GTPase 2)
- RIMS4 (regulating synaptic membrane exocytosis 4)
- CSRNP3 (cysteine and serine rich nuclear protein 3)
- DPYSL5 (dihydropyrimidinase like 5)
- TMEM151B (transmembrane protein 151B)
- DLL3 (delta like canonical Notch ligand 3)
- FBN3 (fibrillin 3)
- MSH6 (mutS homolog 6)
- GABRQ (gamma-aminobutyric acid type A receptor subunit theta)
- ST8SIA2 (ST8 alpha-N-acetyl-neuraminide alpha-2,8-sialyltransferase 2)
- KDM1A (lysine demethylase 1A)
- ACVR2B (activin A receptor type 2B)
- SEMA5B (semaphorin 5B)
- VANGL2 (VANGL planar cell polarity protein 2)
- PHF21B (PHD finger protein 21B)
- DNMT3B (DNA methyltransferase 3 beta)
- CHRNA3 (cholinergic receptor nicotinic alpha 3 subunit)
- MYCN (MYCN proto-oncogene, bHLH transcription factor)
- PRTG (protogenin)
- ZIC3 (Zic family zinc finger 3)
- SEPTIN3 (septin 3)
- HCN4 (hyperpolarization activated cyclic nucleotide gated potassium channel 4)
- HFM1 (helicase for meiosis 1)
- CACNA1B (calcium voltage-gated channel subunit alpha1 B)
- NKAIN1 (sodium/potassium transporting ATPase interacting 1)
- INA (internexin neuronal intermediate filament protein alpha)
- ABI2 (abl interactor 2)
- ADAMTS20 (ADAM metallopeptidase with thrombospondin type 1 motif 20)
- PCDHA2 (protocadherin alpha 2)
- DLK1 (delta like non-canonical Notch ligand 1)
- SLC35F1 (solute carrier family 35 member F1)
- KIAA1549 (KIAA1549)
- CRACD (capping protein inhibiting regulator of actin dynamics)
- GNG4 (G protein subunit gamma 4)
- CRISPLD1 (cysteine rich secretory protein LCCL domain containing 1)
- PPM1E (protein phosphatase, Mg2+/Mn2+ dependent 1E)
- GAL3ST3 (galactose-3-O-sulfotransferase 3)
- VASH2 (vasohibin 2)
- KIF1A (kinesin family member 1A)
- CAMKV (CaM kinase like vesicle associated)
- ACTL6B (actin like 6B)
- SPSB4 (splA/ryanodine receptor domain and SOCS box containing 4)
- CERS1 (ceramide synthase 1)
